Set: Ppara
Organism: Mus musculus (genes given as human orthologs)
Source: Harmonizome dataset JASPAR Predicted Mouse Transcription Factor Targets 2025
Set type: transcription factor
Association: target gene-transcription factor associations predicted using known transcription factor binding site motifs
Measurement: association by computational motif search
peroxisome proliferator-activated receptor alpha. Peroxisome proliferators include hypolipidemic drugs, herbicides, leukotriene antagonists, and plasticizers; this term arises because they induce an increase in the size and number of peroxisomes. Peroxisomes are subcellular organelles found in plants and animals that contain enzymes for respiration and for cholesterol and lipid metabolism. The action of peroxisome proliferators is thought to be mediated via specific receptors, called PPARs, which belong to the steroid hormone receptor superfamily. PPARs affect the expression of target genes involved in cell proliferation, cell differentiation and in immune and inflammation responses. Three closely related subtypes (alpha, beta/delta, and gamma) have been identified. This gene encodes the subtype PPAR-alpha, which is a nuclear transcription factor. Multiple alternatively spliced transcript variants have been described for this gene, although the full-length nature of only two has been determined. [provided by RefSeq, Jul 2008] (NCBI Entrez Gene Database, 5465)
Link: https://ncbi.nlm.nih.gov/gene/19013

Genes (2270):
PRAMEF7, SPIN2B, VN1R5, KRTAP4-5, SYCP3, PRL, IFNA7, KLK1, FBXW12, ZNF34, OR5P2, OR5B3, SSX4B, CLDN34, OR8K3, SPOP, EIF1AY, CYP3A5, H2AL3, LILRB5, OR2AG2, GZMB, MAGEA10, ZNF429, RDH16,
MRGPRX1, HSD3B1, SLC22A9, OR4A16, SERPINB9, KRTAP4-3, SULT2A1, ALYREF, OR4C15, DEFA6, UGT1A7, GBP6, SPATA31F1, OR10AG1, OR5H15, CSTA, CES2, LOC107987479, ZNF845, OR8G5, TAS2R14, OR5AN1, CMTM1, ADAM20, SERPINB6,
MSANTD5, KRTAP4-1, SPAM1, FAM9B, KRTAP10-11, PRSS2, H2AB2, VN1R4, SLFN12L, LY6S, KLRC1, PCDHB5, CWC22, OR4B1, BCL2A1, LCE5A, OR1N1, AKR1B10, ERVFRD-1, C4A, SENP2, OAS1, SERPINA3, SGPP2, FPR2,
TCL1B, OR10AD1, OR2D2, TRIM5, IFT70B, CDH17, OR7E24, RNF26, TRH, CHIA, MS4A6A, OR7A17, OR2AK2, CELA3A, CCL27, ATAT1, IRGM, ZNF780A, OR10A3, SRP54, KRTAP5-2, KRTAP5-11, DDX59-AS1, OR4X2, CYP4F8,
ACP4, ENO1, DRC10, CLEC2D, SLC60A2, ZNF233, GDNF, PHF11, SMIM22, CD200R1, SAXO1, SLC22A8, RBBP7, FMO4, SLC22A13, PRR23B, DEFB132, OR2AJ1, CES1, LTF, H4C15, APOL3, AADACL4, SERPINB3, H2BC13,
SERPINA1, ATP5F1E, POTEA, SLC6A11, ATP6V0D2, AARS2, SGK3, TSPAN32, BGLAP, COMTD1, OR3A1, TMEM92, MMP1, OR2T5, DMTF1, CD209, PRRC2B, BLVRA, FBXO39, BCL11B, EIPR1, SIRPB1, OR5D18, ZNF724, SLC12A1,
SMCO2, ATP1A4, CHRM5, UCHL3, PEX11G, SLC30A3, NELFE, SKIC2, GPAM, OR2H1, SEMG2, KHDC1L, RTL8C, ACOT9, OR5AC2, RETNLB, IGFLR1, UNC93A, OR4D2, OR5T2, PRNP, CDC37, OR7G3, LRP12, SUPT20HL2,
S100A9, EMB, PRDX5, RAB3B, CCDC120, NR1D2, HLA-DMB, LRRC61, VPS72, SHBG, TPSG1, SLCO1A2, GRM1, KRTAP13-3, TEX264, OR5M9, OR2A14, LPA, CTAG1B, SPTBN4, RIMBP2, C1S, NAT8, CDC34, OBP2B,
TPCN1, TIMM9, COX6C, OR8H3, CLCA4, PLIN4, FGF9, PM20D1, VWA3B, EPB41L4A, CXXC1, MORC2, FLYWCH2, TMEM225, TRAPPC12, GPR143, CSTB, MFAP1, RAMAC, TNFRSF1A, COLQ, UXT, FHIP2B, IL22RA2, DENND2D,
AOC1, BTBD2, FBH1, HSP90B1, MLST8, OPCML, NUDT16, NPRL3, PSMB11, ARX, OR56A4, OR14C36, UGT2A1, TBXA2R, WNT10A, DHCR7, CBR1, PPP1R2B, DHDDS, PRSS55, GATA6, MVP, STMND1, PLB1, EVC2,
SLPI, SPTLC3, OR5P3, GNRHR, ACOT1, CYP17A1, ACAA1, HSPB8, BAG3, AHSA1, OR9I1, SRGN, ABCB1, ADRA1D, COTL1, OR8B12, DSG1, PLCB3, ENTHD1, PDZK1IP1, SLC6A12, MIURF, OR10W1, VIPAS39, OR7G2,
MIOX, KLRB1, MGST1, H2BC4, MED19, HNRNPH1, TNIP1, TCHHL1, OR2Y1, ECI2, EXOSC9, PRLR, OR1J4, DNPH1, SEC14L3, RAG2, TMEM71, NLRP4, MAGEB6, EBF4, ARHGEF38, ANAPC15, SCO2, FCHSD1, LCT,
TFF1, CYP4F12, TIMM50, JMJD1C, AS3MT, TMBIM1, SPNS1, CD300C, DMBT1, OR5D3, THAP1, TLCD4, MYH6, UBE2Z, DQX1, LPIN2, KMT5A, MDFIC, VWF, TRIM72, MIDN, LHFPL3, SMIM35, OR5M1, RFC4,
RDH12, FERMT3, PARVA, ACSM1, CD177, OXCT1, SLC38A1, TINCR, SCD, PANX2, SNAPC5, CTHRC1, RBMY1D, FUNDC2, SUPV3L1, FRZB, OR4C11, RRH, CD300LF, CYP2J2, POLA2, IL36B, TAS2R13, RHBG, KCTD19,
SMYD5, HSPE1, PLD6, GUCY2C, MRPS25, TAOK3, FBXO27, KIAA0586, TRIM6-TRIM34, FAM177A1, BLNK, TMEM131, BBS4, KCTD21, NANOS3, OR10X1, EMC3, FANCD2, OCEL1, LRFN4, CLEC12B, MYDGF, TXN2, ANO8, ZNRF2,
EIF5A2, DDI2, METAP2, XKR6, IGSF23, PLSCR3, AP5B1, AMHR2, CPSF3, ATXN2, SLC25A39, TMEM120B, GPCPD1, TRIML2, GKN1, MUC3B, ZNF148, CDHR5, WFDC11, ODF1, KANSL3, MMEL1, NPPC, TRAPPC10, EIF3L,
PIAS2, ZNF2, TTF2, PCK2, PES1, DYTN, LETM1, DGKB, DENND6B, YKT6, OIT3, MLXIPL, DEF6, PROC, LLGL1, PEX39, GPR55, CIDEA, PDE11A, ZSCAN20, CIMAP1A, MRPS35, POC1A, FZR1, MDN1,
RFC2, CEP295NL, CREB5, SPON2, HDAC8, HERC1, SLC35B2, ATP1A3, GALNT2, ZFAT, UNC13D, FCRLA, ADCY7, OASL, LIN37, CDC5L, CCNDBP1, UBE2Q1, DEFB118, GAD1, CST3, CPNE2, ADH7, RASEF, CCDC91,
POLRMT, PRKD2, COX5B, KATNAL2, TIGAR, UGT1A3, METAP1, PAM16, HAVCR2, REG1B, CLCN7, OR6A2, SEC31B, TTC36, DERL3, WWP1, OR51B6, RTL9, SNRPA1, BCL7A, CFAP141, KRTAP4-12, VPS25, OR4E1, CRYBA4,
TPST1, METTL24, IFIT1B, PAPOLA, TRMT9B, SS18L2, POFUT3, BPIFB6, TNFRSF10D, CMTM2, CYCS, PNLIPRP1, ADGRG3, F8, TXNL1, LNX1, TONSL, AKAIN1, NDUFS8, TECR, METTL26, LRRC8C-DT, SLC2A2, TIPE2, MLF1,
TMEM147, CIMIP4, DDTL, PXDN, IDH3B, MYZAP, APBA2, CRYGA, MAPRE3, IFIT3, OR52B4, SPOCK1, VTA1, PHKA1, TET3, SIPA1, POLG2, ALPK2, MPP2, AHNAK2, OR56A3, TTYH1, RAD51D, PPARG, CALCOCO2,
EHHADH, AMBRA1, MPRIP, GNB3, IQCC, ERICH4, MAP3K6, MSLN, HSPA12B, BST2, LRRC69, PHF24, DUSP18, PPIB, SLC47A1, RCVRN, ZNF784, PRSS27, KCNU1, FUS, SYNJ2BP, RASSF10, MARCHF4, C5AR1, OR5K3,
TUSC2, BBLN, ABCB9, GNPAT, DNAJC5G, JPT2, CFAP144, CES3, MX1, SERPINA2, SLC12A6, CYSLTR1, VTCN1, MARCO, OR1A2, ITGA6, UFD1, ACRV1, STX8, PDHA2, PRXL2B, TRAF4, PRELID2, PFKFB4, CBX7,
OR10K1, FAHD1, BTK, PRRC1, ZSWIM4, TPSB2, IL20, MYRF, CCL22, TAFA1, SIAE, GPR142, SYTL4, STK38, DHRS4L2, B3GLCT, TMEM91, RYR1, ACOX2, LRRC25, SPAG4, POGLUT1, MTHFD1, FMO1, QRFPR,
SLC2A12, RAET1E, DYDC2, RABEP1, ENPEP, MBOAT7, CACNB2, NKIRAS1, RPL15, PMEL, SNX4, USP24, OTUD6B, SLC27A5, PCGF5, KLHL31, MYOZ3, OR11H7, EMP1, PNLIPRP2, RCAN2, TMEM185B, NEURL3, ALDH3B1, SLC10A5,
RTP1, LDHD, NAGLU, CLEC4C, NUDCD1, CNOT10, DFFA, OR5K4, HTR2A, TPGS1, EIF3I, TMEM234, FAM162A, GPR119, EIF4A3, ABCB11, PZP, DEDD, E4F1, CCDC47, BMPR1B, OTOP1, DSPP, FTMT, LOXHD1,
DEGS1, APMAP, CCDC22, RILPL2, NLRP3, TGFB1I1, PRKRA, SLC23A1, OXNAD1, SLC5A12, ZSWIM8, SLCO4A1, GOLPH3, MEGF6, SPINK9, AHCTF1, DDX25, PUS3, ZNF579, NICOL1, SMUG1, STRA8, IPO13, NDUFA5, ASGR1,
RPTN, RTEL1, MFAP2, ZC3H10, LDHB, UBQLN3, OR5M11, HRNR, SEC24B, DNAJC8, NAPRT, ZNF775, MEN1, ENTPD4, HOXB5, FAM237B, PAPOLG, IL20RB, PDCD1, FAM25G, TMEM217, SLC25A3, DNAJB5, KRTAP3-3, NCR1,
TMT1A, ALKBH7, TLE6, TBC1D13, CUL4B, REG4, STYX, FHL2, XAF1, ATP13A4, PIGR, TSEN2, B3GALNT2, KRT33A, LRRC14B, GSDMC, VPREB1, THOC7, ANG, ERLIN2, HYAL4, FRMPD4, HEATR6, RNASE3, SACK1A,
KCNAB1, COPS3, NR1H4, RNASE10, TMEM74B, LRRC38, FAM167A, PCTP, SSC4D, KLHL6, PWP1, CARD11, SERPINB1, RRP1B, SNX17, OR10A2, ZFR2, TRMT44, GJD4, MAD2L1BP, ABHD8, OR5AL1, RNF7, ETNK1, CKAP2L,
UCP3, GPR52, ENDOU, PFKFB2, PLEKHB1, OR52P1, IL23R, PLA2G4E, DPP9, ELOF1, TASL, IL21R, SLC6A20, EOGT, PHF14, CREB1, ASB14, CXCL16, OR9K2, RASSF6, CIMAP3, TESC, HRC, FDX2, TRIP6,
MRPL30, RHOG, LRP1B, FPGT-TNNI3K, SERPINA7, TMEM160, STK16, GLB1L, RNF224, PRSS56, CHRNA9, OR10G9, C8A, ZNF721, DZIP1L, FMR1NB, PRRX2, OR5D14, OR10H2, PIAS1, BRDT, REP15, GP6, VPS35L, PPP4R3C,
ACAD10, MBD4, DPY19L1, STK4, WASHC2C, CCL3, IL19, CCDC66, DSC3, ASIC2, OR6C1, GALP, AGTR2, PFKFB1, RGS5, IDI2, PNKD, IFNL2, OR10G3, XKRX, XIAP, CNGB3, LRRC36, OR6F1, SH2D1B,
AGMO, CRISP2, TOR1AIP2, LEPROT, GBP2, HDHD3, COL2A1, MAPK9, PGRMC1, HSPA4L, DEFB110, GPRC6A, IL21, XCL1, OR52R1, OR4K15, SEMA4B, ATP5MJ, ATP5MC3, IGFBP2, MGST2, TRIM28, TXNDC11, HSPD1, VMAC,
RRN3, TMEM161B, GUCA1B, CEND1, GPR68, OR4D11, MMP12, CRB3, MCRIP2, APOC3, AFG1L, DMWD, CAPRIN1, SLC38A3, RAD54L, SYS1, SPINT4, POMGNT1, TAAR2, KIF6, STC1, SPICE1, HES3, OR4C3, ECSIT,
FAM170B, SPEM3, CHCHD6, COIL, PON3, C1R, RAPGEF2, SNX24, H1-8, DUOXA1, DSN1, ABI3, HOXD8, CDIP1, APOC1, TWF2, C1QC, DKK1, AIPL1, ACHE, CEP135, CDKL5, OR8D2, OTOF, CYP19A1,
NPAS1, SLC6A6, DNAJB13, TRPM4, ALG12, IRX4, DIRAS1, ASB6, SPART, ACSBG1, SLC4A9, PARK7, SFXN5, ARMC5, PACRG, OR2AP1, TAS2R10, PRKN, GAPDHS, PXMP2, NDUFC1, CAVIN3, EPB41L1, TARBP2, OR10Q1,
SUDS3, KIDINS220, CYP2F1, POM121L12, CROCC2, STX6, PTGIR, TEC, CD207, SLC25A19, ABCC12, IST1, NOL3, SOCS4, TMEM64, PSD3, PLEKHG1, HEBP2, MFGE8, CLPSL2, ZNF768, TRMT61A, FOXD1, NDUFA10, KCNG4,
PGF, LTV1, PYCR2, GPR88, ENTPD3, WDR24, MAGEB18, PTOV1, CLDN4, LZTS2, DPP3, ATP13A3, SLC2A7, PLA2G4C, OR8K1, SEMA5A, SFXN4, DPH1, DAPK2, AURKC, GCSH, TLR1, SBSN, PDPR, ISCU,
SART3, TPM3, SCAMP5, INPP5F, SLC9A2, CCDC185, VIL1, MRPL46, TLCD5, MRPS11, FUNDC1, PSD2, NLRP9, FOXJ1, NANOS1, PHACTR3, NDUFB5, AIFM2, SLC11A1, PPP2CA, AP1G1, ATP5PO, SLC25A27, HELZ2, EPHB4,
NPTX2, ZNF106, HPDL, ANKRD13D, CYP39A1, DPH7, TTPAL, DLC1, AHCY, RNF19A, CWF19L1, GASK1B, ABHD2, NDUFAF1, SGIP1, NPAS2, GPR179, TPCN2, SUSD6, SDHAF1, DDC, PPP1R12A, USP35, SRRM3, BPIFA1,
GSTM1, HCN1, ANKRD37, TCF7L2, OGDHL, BCAN, ERG, BUD13, PTF1A, LMNB1, TOPAZ1, ZNF169, TFPI2, MTARC1, PGAP6, EEF1A2, EMD, COL9A2, CCDC24, KCNJ14, CACNA2D4, TRIM47, MCOLN3, FABP3, RNF167,
NR1I3, CENPP, MS4A13, HSDL2, GOT2, SAXO5, ZIC3, INCENP, SLC37A4, TNFSF10, SDR39U1, GNRH1, UNC50, OR2C1, MAP3K15, COA5, SACK1B, ASAP2, GNA12, DHPS, RNASE1, MRPS15, TRPM6, SMIM9, ETFBKMT,
STPG4, IL18BP, FKBP3, ZMIZ2, ADD2, FBXO15, HS6ST1, SULT1E1, TAS2R42, IL33, IL17F, COPRS, NDRG3, SLC25A13, SYT12, MUC15, ATP2A1, ST8SIA3, CC2D1B, CHD9NB, CLEC16A, BRMS1L, THAP4, SOD3, MUSK,
TRIM16, OR10C1, SLC31A1, TBC1D21, COX10, FOXQ1, NDUFS6, GPR160, MRPL36, CLIC3, TMEM39A, MRPS5, PLA2G4F, NPR2, ASCC3, SSTR5, SULT4A1, ACTR3B, PRDX3, SEC24C, FHL5, YTHDF3, VSIG4, TYR, KIF18A,
METTL15, AFG2B, TSBP1, AREG, DPF2, NCOR2, GRB7, CH25H, LRRC41, UQCRH, CIRBP, LRRC66, COX7A2, PLPPR3, AKAP17A, IL22, PNPLA8, CFAP276, TRMU, TEN1, PDE4A, CCL23, TRIM23, FITM2, NAGK,
HMMR, NUDCD2, PPP1CB, PSPN, COX6A1, ANKRD16, KIAA0040, NCKAP5L, FOXRED1, NUP160, LMBRD1, HEXIM1, CHPF2, TOM1L2, GPATCH2, SPATA17, ZNRF1, FEM1C, IL1R2, KY, PSMD13, HDAC3, AMBP, MS4A7, PRSS23,
AADAT, KAT2B, IRF4, PWWP3B, TRAPPC6B, MRPL42, GLT6D1, JAG1, PMPCB, ISG15, HEYL, SLC25A34, CLUH, DNAH12, P2RX7, UGT2A3, SLCO1B1, MALL, SMIM47, GAS2L2, CD24, WDR76, DRC2, NR4A1, SSTR2,
PCNA, MLIP, PHYHIP, IL1RN, LIPH, RBFOX3, UGT8, GAL3ST4, RGL2, MSGN1, MCRIP1, ZPBP2, DRP2, HIF1AN, BLTP3A, ZNF420, KLHL40, UGT1A6, SSH3, STMN3, ATAD2, EXOSC4, METTL3, PKNOX1, C1GALT1,
PIKFYVE, RAB13, CCR1, NCCRP1, ZMYM1, PGGHG, SCNN1G, MYO1E, ELAC2, MED31, NEK10, PRDM1, GORASP2, STING1, IL10, LRTM1, BSND, ANKMY1, SLC45A4, IL13, RAMP2, PRDM13, INS, NANOS2, JHY,
CCDC85B, NODAL, SPAG1, ATPAF1, TMEM179, COMMD6, H1-2, NIPAL4, AQP4, SYCE3, CXXC5, TRAPPC3L, BEX2, FMN2, TRIM33, LY6L, OLFM4, TRAP1, FRAT1, SPAG6, TMEM178A, RHBDL1, ZFAND1, UBE2I, ARL6,
FSAF1, CATSPERD, VDAC3, ACOT8, ZSWIM3, COQ10A, DEFB125, MAPKAPK3, CPT1C, SLC25A45, SBK2, SLC1A7, CDC45, IZUMO2, GAD2, PTGER4, ITGA3, KCNK9, ATP6V0B, TGM1, NQO2, LRFN3, CLTRN, TAAR9, PLA2G4D,
SLC5A4, ANTXRL, PITPNB, ETV3L, DNLZ, ACTL7B, SARDH, JAGN1, CLDN12, FAM151B, WDR54, GPR4, ARPP19, CYP2A7, DNAJC28, SUN1, CCDC83, SPSB2, PSTPIP1, UBE2W, WDR20, VMP1, RGN, ARAF, OR14A2,
PINX1, POLR1B, MTERF1, BRCC3, CIMIP2C, CD99L2, ENTPD8, MADCAM1, RASSF9, SH3GL3, DDX19A, ZNF444, CANX, DLGAP1, SULT6B1, PPP2R5D, GCGR, MYCBP2, KRT7, PPARA, ZNF316, OR4C45, AARS1, SMIM12, SLC7A6OS,
PRMT7, NCOA4, CD59, KNCN, TMEM109, SLC25A41, TLE1, FRG2C, RAB4A-AS1, GTF3C1, KATNIP, CD69, OR4F15, TUBA4A, ZFP92, NOG, NMUR2, MED28, ARTN, TM4SF20, DPP7, VPS13C, FTL, LRP6, DAAM1,
KLK10, WFIKKN1, ST8SIA1, FGF7, GMFG, DPEP2, POMK, RPL10A, PRPSAP1, GRK3, OR56B2, TIMM10B, MON1A, UQCC5, FAHD2A, TCEAL7, TCF20, DMKN, KCNA10, C5AR2, NIPSNAP3A, AKAP9, PXYLP1, ALDH1B1, BTBD6,
KCNN1, ALKBH6, RASSF3, TRIM31, CATSPERT, SYPL2, SLC28A2, MOGAT2, CFAP52, DTD1, GTF2B, OR5BS1, CSNK2A3, HAUS1, ATP5F1A, ZBBX, CNDP2, EIF2AK2, SAMSN1, KCTD14, OTOP3, FCGRT, PRXL2C, SLC4A1, ADRA2C,
DDX51, NOC4L, SMARCAD1, PIDD1, LCK, AFF1, FGF23, RDH14, BNIP2, GPATCH3, TEAD2, HSD17B12, ANKRD13C, SLC34A3, SASH3, VSIG10L, HUWE1, ELAPOR1, LRRC19, PRKAR1A, NHLRC1, SETX, EIF1, CISD1, ACTL6B,
BAZ1A, ARSA, NAV1, CDK2AP1, RIPPLY2, ARIH2, GNB1, SEZ6, RUNX3, ZMYND8, ARFIP2, TNFAIP3, DICER1, PCDHA8, TAPBP, ATXN7L1, LGALSL, DLGAP5, MELTF, GGCT, PAFAH1B2, MSN, SIK3, NKX2-5, HGSNAT,
WDR7, RNFT2, SPRING1, GAS2L1, AHR, LIN7C, NAA10, PLCXD3, CNTRL, FANCG, PLXND1, LRIG3, SAXO2, PIGY, EFL1, NLRP6, ERAS, CYB5B, SLC67A2, TFCP2, CA8, GRWD1, FAM110D, ENY2, DECR1,
TIMM10, DNAH7, KLHL24, GPR18, CLCA2, BPIFA2, CEP44, FBXO8, HSPA8, SLCO4C1, SLC12A5, PGP, SRD5A2, PXMP4, IL13RA2, MS4A3, POFUT1, PLAGL2, BATF2, ASPM, MPLKIP, RWDD3, KRT10, GLB1L3, AASDH,
CARD9, MGAT5, TMEM174, ACTG1, NUTM2F, MLH3, FAM171A1, NFILZ, OCA2, LOC105378220, PDE6C, CLDN7, NGLY1, SLC22A2, PCDHGA6, LCN6, OGFRL1, PPP2R1B, CCDC81, PCDHB16, HSPA9, PLAAT3, FMN1, DNAJC5, SLC15A1,
ERN2, HTRA1, VWCE, MCM3AP, ATP2A3, ENPP7, STARD3, MCFD2, TM6SF2, CHRNA5, TECTB, SYDE1, HEMK2, MRPS18A, EZH1, ZNF354A, CYTH4, NLGN1, CENPL, MRPL24, KANTR, MEDAG, LGSN, SOAT2, ST6GALNAC6,
TMEM126B, DARS2, PCK1, IFI44L, BYSL, MED20, CS, CHST4, EFCAB7, OR4C6, NOL6, ZNF462, HEATR3, LRRCC1, GBA2, MSANTD1, RGPD1, TMEM72, IFRD2, CMA1, OR2J2, MAP2K5, GPX7, PCSK7, TAGAP,
SMG6, NECAB3, TLE2, ECE1, ANKRD35, IL6ST, OXT, LMBR1, DPH3, STAT5A, KCTD20, PPP1R3A, RAB34, DDX3X, WBP1, TOMM7, XPNPEP2, STX18, NCAPG, NDUFAF5, ESF1, TSNAX-DT, GML, PRKCSH, XRCC6,
MPP3, PKHD1L1, PDGFRA, ISG20L2, APOO, MAPK6, LRRC74A, ANGEL1, RANBP2, CDKN3, TPR, ODR4, PKD2L1, FASTKD1, PPP1R27, ALDH1A1, FILIP1L, SSBP2, PPP1R9B, ATP5F1C, RPS17, TUFT1, CCDC182, VPS39, ZSCAN29,
SNRNP27, RFWD3, TUBGCP4, PTPRZ1, FBXL13, PTPRC, ZNF385A, SPACA3, MYOD1, ACR, SYTL3, CETN1, TACR1, GNG10, LRRC2, BLOC1S6, STX7, TCEA2, DLX4, SIDT1, SLC30A8, DUSP10, PPM1H, RD3L, HSD17B4,
ANKLE1, DDO, LIPC, TSPO2, FASTK, APOL6, ADM, OTUD3, FGG, PTAR1, ZNF160, BOLA1, EXOSC6, TBC1D17, AKT1S1, NDEL1, KRT6C, LCN10, SAP30BP, AQP7, UBL5, AMPD3, ERC2, NUDT12, DUS2,
MTSS1, PIM2, PCCA, AKR1B1, CHGA, PCNX4, KANK2, APEX1, KRT27, OSGEP, CD320, LRRC32, TRIM21, AK1, SEMA3B, DOC2A, SLAIN2, TMEM259, CD86, ZNF260, ATXN7, NR0B1, ZNHIT6, ASB15, REG1A,
PLK4, FGF4, SPG21, NUP43, DOT1L, NOM1, MSANTD2, MBNL2, KDM4C, GALNT1, ABRA, MARVELD1, AGA-DT, BECN2, RSPH10B, TRIM15, CCDC117, FAN1, KRABD1, TMEM164, EPHA2, TOMM6, TMEM184B, TNNI3, PRMT1,
RP1L1, XPNPEP1, TNFRSF14, TNFRSF12A, SEC14L5, ITIH3, SYNGR1, MTCL1, PRICKLE1, SPATA20, DUSP8, PDE4C, CNTFR, SPEF2, AIDA, ZNF12, NDUFC2, RPS7, SCGB1C2, SELENOS, KLHL8, PCBD1, NR0B2, LAMTOR5, ADAT3,
EDDM3B, GLYCTK, CD79B, FXYD2, CXCL9, SERPINE2, N4BP3, GOLGA1, DMPK, AHCYL1, KMT5B, DMRT3, TDRD12, ICMT, IL2, RPL27, CLPX, TOGARAM2, CCL24, LAMP1, HOXB8, PHB1, AKAP8L, CLHC1, ASMT,
CDCA7, SMIM29, TMEM270, RHOA, TMEM220, KISS1R, ASAH2, MRPL37, CBLN3, MOB1A, MTHFD2, DNMT3L, NPFFR2, SLC51A, ENGASE, TMEM63C, EEF1AKMT1, DCK, ZNRF4, HESX1, NFE2L1, SMARCA5, TXNRD1, DNAAF6, CFAP221,
ETFA, KIF20B, LMAN1, WASL-DT, DPH2, ALPK3, FARP1, KMO, PLN, CDPF1, TAL2, URI1, GLYAT, TMEM144, TRAPPC8, ZNF143, PSMA7, STS, SNN, PADI4, PCDHA2, POP7, TEX47, SLC61A1, TAS2R16,
DEFB105B, TDO2, ASGR2, IBSP, NUDT13, PHC3, WNT2, RNGTT, FNDC5, FOXI2, MRPS2, HLA-DOB, CBY3, MEF2B, TMEM9, RFXANK, BORCS8, RPL5, SEPTIN9, MED12L, TCEAL6, NOL8, WRAP73, BHLHA15, LIN7B,
TTI1, RPRD1B, BNIP3L, GSTO2, WDR25, PRDM14, MMP28, UPF3A, PRLH, OR4F17, CD4, TTR, RBM42, NLRP2, PLA2G2E, ZNF385B, SPATA2L, UQCC6, COXFA4, MPZ, ACTBL2, IFIT2, MAGIX, DIPK1C, PPP4R4,
CSRP2, CTXN2, GPR146, CHCHD3, AQP11, ABTB1, ZMYND15, ANXA6, PRDM12, ETFB, EIF2B4, LTBP3, NUTF2, RABGGTA, DDX6, TFDP2, SLC6A2, ALDH7A1, ENO3, UBA2, GSTA5, CALHM3, ZNF786, OR1B1, TTC1,
PLP2, PARP16, TMEM141, HAL, BCAM, BTBD8, ZUP1, ODAPH, ELP4, RXRB, SLC39A7, IMMP1L, GALE, OR5A1, CHORDC1, NMRK2, UPK3B, UBR2, TUNAR, MMAB, ADAM21, ZFP30, LGALS4, GABPA, OR2W3,
CCM2L, CFC1B, GPSM3, TSPAN5, PIMREG, PLK2, RCC2, IMPA2, GTF3C2, GLRA3, PLCE1, HES7, MIB2, STK24, FIBP, GABRR2, OR51Q1, GABRA6, MCL1, FAM149A, DPT, RNF8, OR5V1, ZNF892, CYB5R1,
CNTROB, RPEL1, SHD, CAMK1, CERS3, REEP3, BTNL2, THTPA, IGFBP1, USP38, KRCC1, FCAMR, NIBAN3, KIF27, EML2, PCDHB4, GRID2, POU5F2, DYNLT1, PDCD1LG2, NUDT15, S1PR4, C5, KLHL3, PPP1R14B,
ELP5, GDPD4, PARD3, SLC9A1, RCAN1, PDE4D, PIGF, OR7C2, COQ6, CAPN5, KRT25, AATF, CXCR2, ERICH2, SYNDIG1L, LYNX1, MKLN1, ANKRD40CL, TRO, ENPP1, BROX, TRIM43B, LOC112694756, OR56B1, KPRP,
DDIAS, SRRT, GALNTL6, CHST14, PRR33, FDFT1, CLEC6A, LDB2, SPMIP4, KIZ, H2AC4, PURA, IMPG1, TH, ZFPM1, METRN, R3HDM4, SPAG8, PAX9, UCP1, LRRC59, LMO3, CD163, COQ10B, UCN,
ELF3, MIOS, SYP, GADD45GIP1, MC2R, ADIPOQ, DEPDC1, GPNMB, NKX3-1, DMRTA2, EMC9, KIAA1614, SYNE1, REEP1, UBE2A, LIPI, SLAMF9, C1QTNF3, VDAC2, MTNAP1, PLAT, MCTP1, NNMT, LACTBL1, ABHD14A,
SPOCK2, RAB42, PHACTR1, CEP120, ALLC, EFTUD2, FRMD7, ITM2B, STIP1, MUC19, AAMP, ZNF583, LRR1, STK26, TOX4, SHROOM1, AVIL, PIH1D1, LMTK2, CYGB, LRRC63, NDUFB10, TGDS, LENG8, DOP1B,
OR5F1, DEFB135, KIF3B, ZNF473, GLTPD2, NAALAD2, SIGLEC9, CHAMP1, IDO2, AMTN, OR7D4, PRPF8, NOL12, GID4, NFAM1, SH3BGRL, ZBP1, CD101, ALCAM, OTUD6A, NDRG4, PCMTD1, CRTAM, CHRNB2, HSPG2,
KCTD4, STARD4, BMX, RSPH3, OPN1MW3, TMEM223, AMBN, PIR, IFT122, TLR6, RPS28, DNAJC17, NDUFA7, TP63, TMEM17, TRIM40, PIGU, ANO10, POT1, TAS2R46, MAN1B1, OR7G1, OR4A15, MIX23, GNG5B,
DAB2, HPGD, DNASE2B, PDIA2, GKN2, TRMT112, SLC17A3, RASA3, CPNE3, RPS16, USP25, RPN1, HOXD12, TRABD, OR4C46, FARS2, KLRK1, LYRM4, POLR2G, RIIAD1, PLA1A, LPP, FAM161A, CCNB2, SPMIP1,
PCDHGA5, UEVLD, SLC16A4, OR5M3, CCDC28B, CCDC172, ASB12, SCGB3A1, RRM1, OR5J2, GRAMD4, MARCHF8, CCDC196, BLVRB, TNFRSF13C, IL11RA, GDPGP1, ANGPTL2, LAMA1, GALC, ABCD4, SAYSD1, PHKA2, OR13H1, GBP4,
DNAJA4, SLC30A4, KCNA1, KLHL12, SAMD3, ERCC5, SYNE3, GAB2, IKZF3, GAPT, C1QTNF9B, RIOX1, PLPPR5, NOX4, DCAF13, PTER, DPEP3, CMTM8, FCN1, ABCC1, UGGT1, FOXN4, SPCS3, OXSM, USP45,
ADRA2A, CAPN3, NIFK, FKBP2, OR6C76, PTPRQ, PDE7A, UTS2B, ZDHHC20, MOAP1, CROT, MBD3L5, CRISP3, EEFSEC, GARIN5A, LYSET, SUN3, SLC25A21, GJB5, ZC3HAV1, PCDHA9, SLC34A1, DEFB4B, CHMP6, OR11L1,
GTF2F1, TPX2, MAP3K2, PRR27, ZNF713, ARHGEF5, VPS51, LRRC47, EFNA1, NOL7, LYVE1, YOD1, PTH1R, G6PC2, FTCD, CNOT8, UBE4A, CNOT9, POFUT4, FFAR3
